Gene set: Zinc finger, RanBP2-type
Species: Homo sapiens
Database: Harmonizome dataset InterPro Predicted Protein Domain Annotations
Link: https://www.ebi.ac.uk/interpro/entry/IPR001876
Set type: protein domain
Association: protein-protein domain associations by sequence similarity to domain signatures
Measurement: association by computational motif search

Genes (24):
CAPN15, DZANK1, EWSR1, FUS, MDM2, MDM4, NEIL3, NPLOC4, NUP153, RANBP2, RBCK1, RBM10, RBM5, RNF31, RYBP, SHARPIN, TAB2, TAB3, TAF15, TEX13A, YAF2, ZRANB1, ZRANB2, ZRANB3
